PAQR8 (Homo sapiens): relations recorded in curated interaction databases

PAQR8 interacts with EHHADH (IntAct/BioGRID) [PMID 32296183]; LEPROTL1 (IntAct/BioGRID) [PMID 32296183]; MPP1 (IntAct/BioGRID) [PMID 32296183]; TUBA8 (BioGRID) [PMID 32296183].